Organism: Homo sapiens
Source: Enrichr library Rummagene transcription factors
Set type: gene sets mined from supplementary tables of open-access papers
Resource: https://rummagene.com/

Genes (599):
RAB3IL1, HERPUD1, AP3S2, ARFRP1, SLC35C1, TSLIG3C, MST1R, MAPK8IP2, ATP13A2, CFAP57, NDRG4, SPTBN5, PEDS1-UBE2V1, PIP5KL1, JSRP1, PAH, RAB38, GRAMD2B, COL16A1, LEMD2, SLC16A3, C8G, SENP3, NRCAM, H4C2,
LCAT, RPS6KA3, CD68, LMF2, COL5A3, MYH10, AVL9, HMGB1, ATXN1, PRSS8, CDC37, H4C6, NMD3, ANO9, ZNF12, ANP32A, ADGRA2, IL6ST, SNU13, MRPL41, NPM1, H4C14, ZNG1A, LZTR1, TMEM150B,
PKN3, APOL4, TMEM139, BCL2L1, DPYD, TMED7-TICAM2, HIF1A, SLC35E1, FLVCR1, PDZK1, TMED7, GCOM1, VAV2, PPFIBP2, CXCL17, UPK1B, EIF4G2, HSPA1A, MYZAP, IGFBP6, ADSS1, RBMS3, RRAS, HIC1, DEDD2,
TSHZ1, MOB1B, PGRMC2, DENND6B, PLCB1, RIMKLB, ZNF419, TXNDC5, VCPKMT, CACNB1, ANP32CP, TOP1, PDGFA, NPC1L1, ALPG, BNIP5, MCAM, EPB41L5, COMMD10, FAM199X, ARL5B, DISC1, WDR5, TCEANC, NEU4,
ALS2CL, GCLM, CCDC50, PPP1R14D, LAGE3, H6PD, FGB, ZNF281, PRSS22, KRT7, COX6B2, H4C4, MIS18BP1, GASK1B, TSPAN3, DPY19L1, KIAA1328, APOL3, STAG1, PLXNB2, ANPEP, FBXO6, ITGA10, SCG2, ANGPTL3,
PRSS3P2, SYT17, E2F5, SP9, PDZK1P1, UBE4A, NFIA, IPO7, AOC1, H4C16, RCAN3, SLC51A, CALHM3, RAVER1, PPP3CA, SYNCRIP, SMUG1, HRH1, FAM177A1, ANXA3, ALDOC, SLC25A5, KCTD6, LLGL2, MICOS10-NBL1,
CDH1, PHF10, ADGRF4, PARPBP, IGFBP3, JUP, ACTR1A, APOL2, ZNF773, GRIP1, ARRDC1, CMSS1, CLDN1, TRIM39, ANKRD49, CSRNP3, CAPN3, PGAM5, PRAP1, REST, TBL1XR1, LGALS4, UPRT, VTN, ZNF488,
PRSS2, WNT5A, ATP6V1H, GET1, POU2AF2, AHNAK2, LPAR5, ZNF524, ARHGEF37, AKR1B10, BTG3, CERS6, LCLAT1, POU5F1B, PPFIA4, PPP2R3A, LOXL4, BATF2, PDS5A, MESP1, HCFC1, MICALL2, SEPHS2, ADI1, MTHFS,
MRPL1, KYNU, TP53INP2, PDXP, TNS1, P2RY2, FSTL3, KLHL26, KCNK6, AMZ1, CACNB2, RTF2, RBM7, CAVIN3, H4C13, PFKFB2, EVI5, HSPA2, AFM, SH3BP4, SLC7A9, ACSM5, G3BP1, PTAR1, H4C12,
H4C3, AMD1, TMED5, CAPN12, ACSS1, LGI4, ZSCAN25, PEX11B, DYRK1A, H4C5, KIAA1614, PAWR, MGAM, WNK1, BMPR1B, SERTAD3, FOXN3, CS, BRI3, FA2H, MAP1LC3B2, PTPRK, FKBP3, SLC7A2, TMEM200B,
RTL8A, ICMT, TMEM11, TMTC2, MUC4, LONRF2, MIPOL1, IL7R, GPRC5B, DNAJC25, IL1R1, FAM110B, ASAP1, HSH2D, SLC38A2, ATP6V1F, RESF1, ZFAND3, UGT1A8, TMEM132A, EML1, SIRT7, CRAT, SLC7A11, LSM4,
SELENOI, TM4SF5, SCARF1, RBAK, SORBS3, RASGEF1B, CCSAP, PDLIM2, H4C9, UGT1A7, GPRASP2, LMAN1, SPINK5, ADORA2A, NPNT, SNX15, ACSF3, BLVRB, TMEM117, CDK4, SCMH1, RPS15, ARB2A, FXYD3, POU6F1,
LAMTOR3, PGAP2, PRKD3, TMEM184C, SPARCL1, EFNA5, POLR2M, DHX36, NRIP1, CXCL16, ASB7, RNF34, CEP295, APOBR, MDM4, CACFD1, ERC2, CPLX2, SOS1, LAMB3, ZDHHC12, ELOB, AGPAT3, MET, CPNE8,
TMTC1, RHOF, ZC3H4, H4C15, NUCKS1, LRIG3, GSTP1, MRPS35, GULP1, ANAPC11, STT3B, SOX4, PLEKHH2, HGSNAT, ME2, ITGAX, FSTL4, BCL7B, H4C1, DMAC2L, RAB4B, PJA1, CA9, CYP2S1, PSTPIP2,
CDC42, JADE1, MEGF6, ASNSD1, ABCC2, CDKN2AIP, ARMCX5-GPRASP2, UBA7, ACAP1, GSKIP, AMIGO2, SIGLEC15, MAB21L4, ZNF532, MVD, MFAP3, SH3PXD2A, BCAP29, MYADML2, KIF2A, UTP20, OAS2, SLC36A4, HSDL2, ZNG1E,
CCDC138, RPS29, PTPRH, CCDC77, NAMPT, SEMA4C, ZBTB1, POLR2A, CEP20, ATP5F1B, RTL8C, NBL1, ZNG1B, APOA4, SH3BP1, MKRN2, LRMDA, PRDM12, ZBTB10, HEATR1, LPP, FERMT3, CALB2, EDA, STK24,
MAX, GNAQ, TRPV3, DHX58, CPSF6, CBX3, ADCK5, P2RX6, MKNK2, CLIC3, KRT16, MAP1LC3B, EVPL, GLI2, ELF2, SCO2, TPK1, MAP2, GJA5, ALPP, C1QL1, PRRG2, TLCD2, CLDN12, CHMP1A,
BIRC2, SLC12A2, RCL1, RABL6, NKRF, TK1, PTPN18, TMEM175, SPATA2, IMPACT, NIBAN2, UGT1A10, UCHL1, RUSC2, CAVIN1, RAD54L2, MNMIP1, TRAF3IP3, ACSS2, UGT1A1, ASB6, TBXA2R, CD7, BIK, ABCD1,
PRRT2, VAMP1, PLA2G10, UBB, GABARAPL3, RAC2, BUB1B, SLC35D4, ZNF383, PPP1R12C, SMARCA1, RMND5A, IVNS1ABP, POU2F1, IZUMO4, SCAMP1, RSU1, RBMS2, IQSEC3, PEDS1, ZNG1C, PPARA, CDA, BCO1, EML4,
BPIFA2, BCL11A, PAQR4, ADAMTSL5, MYL9, SLC39A1, FYTTD1, UBALD1, KRT19, TRIM34, MB, MTERF1, KEAP1, MLXIPL, PRRC2C, PLPPR1, CTDSPL2, MLX, ZBTB21, DSTN, MID1, PRSS1, OPA1, GABARAPL1, CCDC117,
BPTF, PYCARD, PRDM16, RASAL1, RSBN1, LRRC8E, H4C11, RTL8B, SLC36A1, ARPIN, SLC38A1, ARMCX4, CLDN7, DEXI, PRSS3, NOTCH3, H4C8, SYT7, NUF2, XAF1, FLNB, VEPH1, MOGS, FPGT, SCNN1A,
DIAPH2, TMSB4X, RIPK4, PDE7B, H2AJ, ZC3H10, SHROOM1, PTGDS, DND1, SMARCC1, TTYH2, USP49, SCIN, TMEM253, SLC16A6, APOL1, NEDD4, TRANK1, WWTR1, SYNPO, ZZZ3, SQSTM1, ID2, EPHA1, TCIRG1,
ZNF473, UGT1A9, CERS4, DNAJC25-GNG10, ZNG1F, RPS6KC1, RNPEPL1, SLC6A6, CDK17, OLA1, ESRRA, POU5F1, AKR1B15, COXFA4L2, PCDHGB7, GRHL1, KCTD11, FADS2, RHBG, ACER3, EHBP1, POLR1G, DNAL1, POGK, SOX5,
OAZ2, GNG12, TRAF3, BCR, NAA50, PVR, RFNG, GPC6, P2RX5, MEGF9, BPNT2, CCL26, B4GALT6, SPC24, SACK1E, FBLN1, MAFF, ALPI, KLK10, NAV3, FAM110A, ATP6V0C, ETNK2, FSIP1

Gene list: PMC9490101-mmc3.xlsx-Sheet1-Supplementary Table 3 Differentially Expressed Genes In CASC11 KD MHCC-97H Cells AR
Study: PMC9490101
